Relations of Homo sapiens DHX15 in MSigDB transcription factor motif sets, through Pathway Commons

DHX15 has its expression controlled by ELK1; ETS2; GATA1; MAZ; PAX4; YY1.